immunologic hypersensitivity
Homo sapiens, Harmonizome dataset GWASdb SNP-Phenotype Associations

Link: http://jjwanglab.org/gwasdb/gwasdb2/gwasdb2/go_trait/HP:0100326
Set type: phenotype
Association: gene-phenotype associations by manual GWAS curation
Measurement: genetic association by data aggregation from genome-wide association and other genetic association studies

Genes (467):
IL33R IL23R HLA-DQA1 LPP IL18RAP EPDR1 PROC IL18R1 SLC9A4 ATG16L1 DDX39B POU5F1 BLTP1 PSORS1C1 FHIT ADAMTS20 NOD2 SLC22A23 DACH1 ZPBP2 GSDMB NOTCH4 ADIPOR2 IKZF3 SLC9A2
LGR4 NELL1 ITLN2 ZNF521 CRP ATXN2 TRAP1 CASC2 IL1R1 NAV2 SH2B3 CARINH GPR65 IL36R NKX2-3 ETS1 PTGER3 PBX2 HLA-DPA1 TAGAP TSBP1 EIF3E DUXA ORMDL3 CHI3L1
CRB1 LACC1 LOC100505718 PUS10 SLC30A8 GSDMA MST1 CEP43 STAT3 IL33 AKAP6 CDK2 STARD3 TNFSF15 PTPN2 BACH2 HNMT ZMIZ1 CDKAL1 ITLN1 GLI3 NRG1 ICOSLG RAD50 MMEL1
SMAD3 PYHIN1 PSMD3 ICOS PLEK LPIN2 ARHGAP31 PGAP3 IL2RB ANTXR1 WDR36 MED24 IL6R ATPAF1 PDE11A PDE4D WNT2 CCHCR1 UBE2QL1 HPSE2 ABI3BP GAB1 PSAP RORA IL13
ERBB2 FLCN SLC22A5 DENND1B PPP1R12B EPHA5 SLC4A4 TCAP BTNL2 SBF1 KLHL5 NEDD4L HLA-DPB1 PRKG1 SRP9 LRRC3C TIMP2 ATRNL1 CHRNA2 LRP2BP ABCC4 BOC SEMA5A TAP2 ENTPD6
KCNQ5 CLEC16A CRIM1 PNMT PADI2 ATP8B1 KCNG4 LOC643542 MAGI2 PCNX2 PDZRN4 SGSM1 EEIG2 HIVEP3 ATP11AUN ATG3 AGFG1 DCBLD2 TMEM132B NOS2 NR1I2 PLA1A KIAA0825 CAMTA1 PXYLP1
CDH17 OXR1 LOC100287329 STARD13 TNXB GJA1 ALK DCLK1 DPP10 SORCS1 CDHR3 ERBB3 RIMS1 SOCS6 KCNQ1 ADRA1B GALNT14 MKLN1 ZNF665 DNAJC1 ACO1 IGHMBP2 NFATC1 PGM2 ACE
SPATS2L IGSF3 TSLP SLC12A1 KANK1 WDR27 CDH13 NFIA EFCAB6 ANKS3 CTNNA3 G2E3 GRM5 VMP1 TMEM61 SLC5A7 TSHR ZNF804B MYO7B NRG3 PRKCQ SLC24A2 GNA13 PLAAT5 WDR25
ROBO2 SNTG2 MACROD2 MAVS SYNPO2 ZNF71 TLN1 PTPRU CPS1 COL22A1 UNC79 XPR1 PTPRN2 DLGAP1 AKAP12 ZMYND8 TSNARE1 CSMD1 CD82 HLA-DQB1 STYK1 DCAF4 RPS6KA2 SLC3A1 RFC4
ULK4 DOCK2 ARHGAP8 KIF18B NRDE2 SYNPR ITGB5 ZNF772 LINC00466 YTHDC1 SEZ6L MYH2 TTC7A GLIS3 DNAH12 IPCEF1 MGC27382 RAPGEF2 PTPRD TNIP1 RAB39A ADGB TSC1 TMEM131L XYLT1
CTNND2 SULF1 CDYL TTLL9 BCAR3 EFCAB14 SYN3 IMMP2L NMU SMARCA4 BARX2 KIAA0930 SLC12A9 LOC100507377 NOP14 GRIN2A RAB5B ABCC8 FSTL4 GABRB1 HLA-DRA HS1BP3 PPM1A CEP68 FILIP1
SCHIP1 PARVB ZNF585B PAK5 TMEM132D PIK3IP1 SOX5 NTNG1 PAX3 CA10 ASTN2 MYLK FER1L6 TGFB1 DOCK10 RYR2 CPNE4 MYH4 CACNA2D1 TTC27 TNKS LSM4 KALRN SORCS2 FRMD4A
LRRC4C USP47 FSIP1 B4GALT1 SLC6A19 ADGRB3 NTM LRRC43 PDZD2 CIITA LRRC3B GABBR2 ZNF423 STK32A ADORA1 HS3ST2 LOC100506023 COL5A3 ABCB10 PDE9A POLI CPM TRPM3 LINC01194 FIG4
NR1D1 ABLIM1 PCDH15 LRP1B OR2C1 NDUFB7 HPN RBFOX1 ENPP5 CD55 PINX1 DNMT3B GNG4 GCK SWI5 BEND5 TMCO4 SCNN1A MTMR6 PPP2CA GLB1L3 BEST1 FOXP1 SORBS2 PHACTR2
ATP9A DAB1 LOC100506985 MTUS2 AK8 FSTL5 SIRAL2 TMBIM4 SMC1B CGN GSTA4 ADCY9 LOC441204 DPY19L1P1 C1orf21 LBH AKAP13 CACUL1 HS3ST4 MSRA LAMA1 MTHFD1 PLXDC2 LAMC1 CDH11
AGGF1 FHIP2A ZFYVE1 NECAB2 MPPED2 PKP1 DCDC2 OSMR ERC2 C6 ERICH1 PTPRT SLC25A21 CARM1 THBS4 CD28 DNER EYA2 AUTS2 CREB5 ADCY2 RASSF2 CPVL REPS1 C19orf38
CCDC140 ABCA1 ZEB1 GREM2 HACL2 TMEM161B HLA-F-AS1 MICAL2 CDH2 SLC6A5 STAT4 HERC2 SGCZ TMEM62 DMRT3 PIP5K1B TMEM237 RBBP5 UBR3 NPAS3 LRMDA IRF2 RBM18 ASIC2 KAT2B
PTPRR ANLN FAM149A TRAF3IP3 GRIN2B UBASH3A ZSCAN31 LOC400794 HECW1 MEIS2 MAPK10 SLC2A12 EIF3D LRRC28 NCAM2 TACR3 GYS2 NIN RABGAP1L RBM25 SBNO2 LOC100506664 CACNA1C SCARB1 SLC45A2
SPTBN1 PI16 CNGB1 APBB2 SGCD KMO ENAH TMEM140 RAB14 CYFIP2 GALNT10 MEIS1 OXTR ESR1 GLCCI1 LRP2 CRHBP
